# endocardial tube

Organism: Mus musculus
Source: Alliance of Genome Resources curated wild-type expression
Aspect: anatomical structure

Genes expressed here (54):
- Ccnd2 (cyclin D2): (TS12, RNA in situ) PMID:9603423
- Myh9 (myosin, heavy polypeptide 9, non-muscle): (TS13, immunohistochemistry) PMID:9842715
- Rasip1 (Ras interacting protein 1): (TS13, RNA in situ) PMID:19272373
- Chst15 (carbohydrate sulfotransferase 15): (TS14, RNA in situ) PMID:17051481
- Alcam (activated leukocyte cell adhesion molecule): (TS13, RNA in situ) PMID:17409743
- Crebbp (CREB binding protein): (TS15, immunohistochemistry) PMID:19272189
- Gata6 (GATA binding protein 6): (TS13, RNA in situ) PMID:18400219
- Vegfa (vascular endothelial growth factor A): (TS14, knock-in reporter) PMID:10433823
- Rock1 (Rho-associated coiled-coil containing protein kinase 1): (TS13, RNA in situ) PMID:11532918
- Lbh (limb-bud and heart): (TS13, RNA in situ) PMID:11336496; (TS14, RNA in situ) PMID:11336496
- Sox18 (SRY (sex determining region Y)-box 18): (TS12, RNA in situ) PMID:10742113
- Popdc2 (popeye domain containing 2): (TS13, knock-in reporter) PMID:18189275
- Cgnl1 (cingulin-like 1): (TS12, RNA in situ) PMID:17462595; (TS13, RNA in situ) PMID:17462595
- Myocd (myocardin): (TS12, RNA in situ) PMID:11439182
- Ep300 (E1A binding protein p300): (TS15, immunohistochemistry) PMID:19272189
- Cd44 (CD44 antigen): (TS12, immunohistochemistry) PMID:7507029
- Kdr (kinase insert domain protein receptor): (TS14, knock-in reporter) PMID:10964471; (TS13, RNA in situ) PMID:19272373; 1 more
- Hyal2 (hyaluronoglucosaminidase 2): (TS13, immunohistochemistry) PMID:28196902
- Tie1 (tyrosine kinase with immunoglobulin-like and EGF-like domains 1): (TS13, RNA in situ) PMID:7647376
- Mllt3 (myeloid/lymphoid or mixed-lineage leukemia; translocated to, 3): (TS17, knock-in reporter) PMID:12242306
- Hand1 (heart and neural crest derivatives expressed 1): (TS14, RNA in situ) PMID:18328475
- Egfl7 (EGF-like domain 7): (TS12, knock-in reporter) PMID:9986727; (TS13, knock-in reporter) PMID:9986727; 1 more
- Cdh5 (cadherin 5): (TS12, RNA in situ) PMID:17462595
- Irx4 (Iroquois homeobox 4): (TS14, immunohistochemistry) PMID:24123507
- Eng (endoglin): (TS14, knock-in reporter) PMID:10562296
- Itga6 (integrin alpha 6): (TS13, immunohistochemistry) PMID:7583004
- Ccnd3 (cyclin D3): (TS12, RNA in situ) PMID:9603423
- Irx5 (Iroquois homeobox 5): (TS14, RNA in situ) PMID:11520674
- Tgfb1 (transforming growth factor, beta 1): (TS13, RNA in situ) PMID:1696875; (TS14, RNA in situ) PMID:7485998; 1 more
- Vezf1 (vascular endothelial zinc finger 1): (TS13, RNA in situ) PMID:9986727; (TS17, RNA in situ) PMID:9986727
- Nkx2-5 (NK2 homeobox 5): (TS14, immunohistochemistry) PMID:24123507
- Efna1 (ephrin A1): (TS12, RNA in situ) PMID:9831653
- Thbd (thrombomodulin): (TS13, knock-in reporter) PMID:8681807
- Crip2 (cysteine rich protein 2): (TS13, immunohistochemistry) PMID:21601656
- Tagln2 (transgelin 2): (TS12, RNA in situ) PMID:12049783
- Tek (TEK receptor tyrosine kinase): (TS13, RNA in situ) PMID:9683559; (TS13, RNA in situ) PMID:7647376; 2 more
- Pecam1 (platelet/endothelial cell adhesion molecule 1): (TS13, RNA in situ) PMID:19272373; (TS13, immunohistochemistry) PMID:7583004; 3 more
- Gata4 (GATA binding protein 4): (TS13, RNA in situ) PMID:18400219; (TS13, RNA in situ) PMID:8045339
- Tbx20 (T-box 20): (TS13, RNA in situ) PMID:14550786; (TS13, RNA in situ) PMID:10940636; 1 more
- Grhl1 (grainyhead like transcription factor 1): (TS13, RNA in situ) PMID:16831572
- T (brachyury, T-box transcription factor T): (TS12, immunohistochemistry) PMID:16545989; (TS13, immunohistochemistry) PMID:16545989
- Foxc1 (forkhead box C1): (TS13, RNA in situ) PMID:10474162
- Myh10 (myosin, heavy polypeptide 10, non-muscle): (TS13, immunohistochemistry) PMID:9842715
- Emcn (endomucin): (TS13, immunohistochemistry) PMID:37492967; (TS13, immunohistochemistry) PMID:26396195
- Mmp17 (matrix metallopeptidase 17): (TS13, knock-in reporter) PMID:28926609
- Coro1b (coronin, actin binding protein 1B): (TS17, immunohistochemistry) PMID:23562652
- Fn1 (fibronectin 1): (TS12, immunohistochemistry) PMID:20807571
- Mmrn2 (multimerin 2): (TS13, RNA in situ) PMID:14996434
- Dok4 (docking protein 4): (TS12, RNA in situ) PMID:17462595; (TS13, RNA in situ) PMID:17462595
- Sfrp1 (secreted frizzled-related protein 1): (TS13, immunohistochemistry) PMID:10640709; (TS13, RNA in situ) PMID:10640709
- Acvrl1 (activin A receptor, type II-like 1): (TS13, knock-in reporter) PMID:12970115
- Notch1 (notch 1): (TS12, immunohistochemistry) PMID:17685488; (TS12, RNA in situ) PMID:8645602
- Bgn (biglycan): (TS13, RNA in situ) PMID:12799472
- Notch4 (notch 4): (TS13, RNA in situ) PMID:9189758

Further genes annotated to more specific terms (23):
Ackr3, Ccdc117, Cd34, Cyp26a1, Ets1, Flt1, Gja5, Hand2, Hey2, Ippk, Limk1, Ltbp1, Mest, Mtus1, Myzap, Nfatc1, Nog, Npr3, Nrg1, Tbx2, Tll1, Tmsb4x, Tnc

Identifier: EMAPA:32685
Parent terms: part of heart
Child terms with annotated genes: primitive heart tube endocardial tube (6); common atrial chamber endocardial tube (9); outflow tract endocardial tube (21); primitive ventricle endocardial tube (14); bulbus cordis endocardial tube (2)
